GO term: actin filament network formation
Species: Gallus gallus
Database: Gene Ontology annotations
Description: The assembly of a network of actin filaments; actin filaments on different axes and with differing orientations are crosslinked together to form a mesh of filaments.
Identifier: GO:0051639
Synonyms: actin gel biosynthesis; actin gel formation
Parent terms: is a actin filament organization
Aspect: biological process
Evidence codes: IBA biological aspect of ancestor; IEA electronic annotation

Genes annotated directly (1):
- COBL (cordon-bleu WH2 repeat protein): involved in, IBA; IEA

Genes annotated directly: involved in, IBA (5):
- PLS1 (plastin 1)
- PLS3 (plastin 3)
- SPIRE1 (spire type actin nucleation factor 1)
- SPIRE1L (spire-type actin nucleation factor 1-like)
- SPIRE2 (spire-type actin nucleation factor 2)

Genes annotated directly: involved in, IEA (5):
BLOC1S6, CARMIL1, ILK, PARVA, RLTPR
